TCR signaling
Rattus norvegicus, Reactome, Enrichment Map gene sets

Identifier: 10185057
Note: members projected from human orthologs

Genes (55):
- Pag1 (phosphoprotein membrane anchor with glycosphingolipid microdomains 1)
- Zap70 (zeta chain of T cell receptor associated protein kinase 70)
- Chuk (component of inhibitor of nuclear factor kappa B kinase complex)
- Card11 (caspase recruitment domain family, member 11)
- Cd247 (Cd247 molecule)
- Bcl10 (BCL10, immune signaling adaptor)
- Ikbkb (inhibitor of nuclear factor kappa B kinase subunit beta)
- Csk (C-terminal Src kinase)
- Ptpn22 (protein tyrosine phosphatase, non-receptor type 22)
- Tab2 (TGF-beta activated kinase 1/MAP3K7 binding protein 2)
- Ptprc (protein tyrosine phosphatase, receptor type, C)
- RT1-Db1 (RT1 class II, locus Db1)
- Pik3r2 (phosphoinositide-3-kinase regulatory subunit 2)
- RT1-Ha (RT1 class II, locus Ha)
- Pik3cb (phosphatidylinositol-4,5-bisphosphate 3-kinase, catalytic subunit beta)
- Cd4 (Cd4 molecule)
- Inpp5d (inositol polyphosphate-5-phosphatase D)
- RT1-Ba (RT1 class II, locus Ba)
- Pak3 (p21 (RAC1) activated kinase 3)
- Cd3g (CD3 gamma subunit of T-cell receptor complex)
- Nck1 (NCK adaptor protein 1)
- Trav19
- Map3k7 (mitogen activated protein kinase kinase kinase 7)
- Ptprj (protein tyrosine phosphatase, receptor type, J)
- Trat1 (T cell receptor associated transmembrane adaptor 1)
- Fyb1 (FYN binding protein 1)
- Lat (linker for activation of T cells)
- RT1-Bb (RT1 class II, locus Bb)
- Pik3ca (phosphatidylinositol-4,5-bisphosphate 3-kinase, catalytic subunit alpha)
- ENSRNOG00000070909
- Ripk2 (receptor-interacting serine-threonine kinase 2)
- Pten (phosphatase and tensin homolog)
- Ikbkg (inhibitor of nuclear factor kappa B kinase regulatory subunit gamma)
- Lck (LCK proto-oncogene, Src family tyrosine kinase)
- Cd3d (CD3 delta subunit of T-cell receptor complex)
- Plcg2 (phospholipase C, gamma 2)
- ENSRNOG00000065955
- Cd101 (CD101 molecule)
- Malt1 (MALT1 paracaspase)
- Pak1 (p21 (RAC1) activated kinase 1)
- Plcg1 (phospholipase C, gamma 1)
- Itk (IL2-inducible T-cell kinase)
- Pik3r1 (phosphoinositide-3-kinase regulatory subunit 1)
- Trbv16
- Lcp2 (lymphocyte cytosolic protein 2)
- RT1-Hb-ps1 (RT1 class II, locus Hb, pseudogene 1)
- Pak2 (p21 (RAC1) activated kinase 2)
- Cd3e (CD3 epsilon subunit of T-cell receptor complex)
- Traf6 (TNF receptor associated factor 6)
- Pdpk1 (3-phosphoinositide dependent protein kinase-1)
- Grap2 (GRB2-related adaptor protein 2)
- ENSRNOG00000065908
- RT1-Db2 (RT1 class II, locus Db2)
- RT1-Da (RT1 class II, locus Da)
- Prkcq (protein kinase C, theta)
